Disease: primary failure of tooth eruption
Species: Homo sapiens
Database: Rat Genome Database disease ontology annotations
Description: A tooth disease characterized by incomplete tooth eruption despite the presence of a clear eruption pathway that has material basis in heterozygous mutation in the PTHR1 gene on chromosome 3p21.31.
Identifier: DOID:0111341
Synonyms: dental noneruption; PFE; Posterior Openbite, Familial; POSTERIOR OPENBITE MALOCCLUSION, FAMILIAL; Primary Failure of Eruption, Nonsyndromic; Primary Retention of Teeth
Parent terms: is a autosomal dominant disease; is a tooth disease
Evidence codes: EXP inferred from experiment; IAGP association of genotype and phenotype

Genes annotated directly (1):
- PTH1R (parathyroid hormone 1 receptor): EXP from CTD; IAGP from ClinVar; IAGP from OMIM; 5 more
